Organism: Xenopus laevis
Source: Gene Ontology annotations
Aspect: biological process
Evidence codes: IEA electronic annotation

Genes annotated directly (1):
- tigar.S (TP53 induced glycolysis regulatory phosphatase S homeolog): acts upstream of or within, IEA

GO term: regulation of pentose-phosphate shunt
Any process that modulates the frequency, rate or extent of the pentose-phosphate shunt, the process in which glucose is oxidized, coupled to NADPH synthesis.
Identifier: GO:0043456
Synonyms: regulation of pentose phosphate pathway; regulation of pentose phosphate shunt; regulation of pentose-phosphate pathway
Parent terms: is a regulation of generation of precursor metabolites and energy; is a regulation of carbohydrate catabolic process; is a regulation of NADP metabolic process
Regulates: regulates pentose-phosphate shunt
